Gene set: Galactosylceramide (d18:1/24:1(15Z))
Species: Homo sapiens
Database: Harmonizome dataset HMDB Metabolites of Enzymes
Link: http://www.hmdb.ca/metabolites/HMDB10712
Set type: metabolite
Association: protein-metabolite associations by manual literature curation
Measurement: association by literature curation

Genes (68):
A4GALT, ABCA7, ACER1, ACER2, ARSA, ARSD, ARSL, ASAH1, ASAH2, ASAH2B, B3GALT5, B3GNT5, B4GALT6, CD1A, CD1B, CD1C, CD1D, CD1E, CERS1, CERS5, CERT1, CPTP, ENPP7, GAL3ST1, GALC,
GBA1, GBA2, GBGT1, GLA, GLTP, GLTPD2, GM2A, GPAA1, KLRB1, LBP, NEU1, NEU2, NEU4, NPC2, PIGA, PIGB, PIGC, PIGF, PIGG, PIGH, PIGK, PIGL, PIGM, PIGN, PIGO,
PIGP, PIGQ, PIGS, PIGT, PIGU, PIGV, PIGW, PIGX, PIGY, PIGZ, PLEKHA8, PLEKHA8P1, SMPD1, SMPD2, SMPD3, SMPD4, UGCG, UGT8
